GO term: positive regulation of T cell proliferation
Species: Rattus norvegicus
Database: Gene Ontology annotations
Description: Any process that activates or increases the rate or extent of T cell proliferation.
Identifier: GO:0042102
Synonyms: positive regulation of T lymphocyte proliferation; positive regulation of T-lymphocyte proliferation; up regulation of T cell proliferation; up-regulation of T cell proliferation; upregulation of T cell proliferation
Parent terms: is a regulation of T cell proliferation; is a positive regulation of lymphocyte proliferation; is a positive regulation of T cell activation
Regulates: positively regulates T cell proliferation
Child terms with annotated genes: positive regulation of immature T cell proliferation (6); positive regulation of T cell homeostatic proliferation (1); positive regulation of activated T cell proliferation (28); positive regulation of alpha-beta T cell proliferation (27)
Aspect: biological process
Evidence codes: IBA biological aspect of ancestor; IDA direct assay; IEA electronic annotation; IEP expression pattern; IMP mutant phenotype; ISO sequence orthology; ISS sequence or structural similarity

Genes annotated directly (22):
- Adk (adenosine kinase): involved in, IEP PMID:16827901; IMP PMID:16827901
- Cd274 (CD274 molecule): involved in, IMP PMID:21717117
- Cd276 (Cd276 molecule): acts upstream of or within, ISO | involved in, IEA; ISO
- Cd28 (Cd28 molecule): acts upstream of or within, ISO | involved in, ISS; IBA; ISO
- Cd3e (CD3 epsilon subunit of T-cell receptor complex): acts upstream of or within, ISO | involved in, IDA PMID:10498748; IEA; ISO
- Cd4 (Cd4 molecule): involved in, IMP PMID:15000837
- Cd59b (CD59b molecule): involved in, IMP PMID:8621904
- Cd80 (Cd80 molecule): acts upstream of or within, ISO | involved in, IMP PMID:9237108
- Cd86 (CD86 molecule): acts upstream of or within, ISO | involved in, IMP PMID:19107191
- Il12a (interleukin 12A): acts upstream of or within, ISO | involved in, ISO
- Il12b (interleukin 12B): acts upstream of or within, ISO | involved in, IEA; ISO
- Il15 (interleukin 15): acts upstream of or within, ISO | involved in, IBA
- Il2 (interleukin 2): acts upstream of or within, ISO | involved in, IDA PMID:6609839; IDA PMID:6609879; IDA PMID:6979751; IEA
- Il21 (interleukin 21): acts upstream of or within, ISO | involved in, ISO
- Il23a (interleukin 23 subunit alpha): involved in, IBA; IEA; ISO
- Il2ra (interleukin 2 receptor subunit alpha): involved in, IMP PMID:9352365
- Jak3 (Janus kinase 3): involved in, IDA PMID:9637481
- Lep (leptin): involved in, ISS; IEA; ISO
- Slc4a1 (solute carrier family 4 member 1 (Diego blood group)): involved in, IDA PMID:12165075
- Slc7a1 (solute carrier family 7 member 1): acts upstream of, ISO
- Tnfrsf13c (TNF receptor superfamily member 13C): acts upstream of or within, ISO | involved in, IBA
- Tnfsf4 (TNF superfamily member 4): involved in, IBA

Genes annotated directly: acts upstream of or within, ISO (20):
Btnl2, Card11, Carmil2, Coro1a, Dhps, Dnaja3, Efnb1, Hes1, Ifng, Il4, Itgal, Pdcd1lg2, Pnp, Prkcq, Sash3, Selenok, Spn, Spta1, Tnfsf13b, Vtcn1

Genes annotated directly: involved in, ISO (17):
Il6, Nckap1l, Il6st, Traf6, Il12rb2, Zp4, Tyk2, Il23r, Il12rb1, Il1b, Ccl5, Ccl19, Havcr2, Cd209d, Cd46, Cd1d1, RT1-DMb

Genes annotated directly: involved in, IEA; ISO (7):
Ccdc88b, Cd6, Jak2, Nck1, Nck2, RT1-Ha, Vcam1

Genes annotated directly: involved in, ISS; ISO (7):
Aif1, Anxa1, Cd40lg, Nr5a2, Ptprc, Tfrc, Zp3

Further genes annotated to more specific terms (38):
- Ager (advanced glycosylation end product-specific receptor)
- Blm (BLM RecQ like helicase)
- Bmi1 (BMI1 proto-oncogene, polycomb ring finger)
- Ccr2 (C-C motif chemokine receptor 2)
- Cd24 (CD24 molecule)
- Cd55 (CD55 molecule (Cromer blood group))
- Cd81 (Cd81 molecule)
- Epo (erythropoietin)
- Fadd (Fas associated via death domain)
- Foxp3 (forkhead box P3)
- Gpam (glycerol-3-phosphate acyltransferase, mitochondrial)
- Hmgb1 (high mobility group box 1)
- Icoslg (inducible T-cell co-stimulator ligand)
- Igf1 (insulin-like growth factor 1)
- Igf2 (insulin-like growth factor 2)
- Igfbp2 (insulin-like growth factor binding protein 2)
- Il18 (interleukin 18)
- Il1a (interleukin 1 alpha)
- Irgm (immunity-related GTPase M)
- Lgals5 (galectin 5)
- Mir21 (microRNA 21)
- Mir30b (microRNA 30b)
- Ppp3ca (protein phosphatase 3 catalytic subunit alpha)
- Ptpn22 (protein tyrosine phosphatase, non-receptor type 22)
- Pycard (PYD and CARD domain containing)
- Rasal3 (RAS protein activator like 3)
- Ripk2 (receptor-interacting serine-threonine kinase 2)
- RT1-A2 (RT1 class Ia, locus A2)
- RT1-CE16 (RT1 class I, locus CE16)
- Shh (sonic hedgehog signaling molecule)
- Slamf1 (signaling lymphocytic activation molecule family member 1)
- Stat5a (signal transducer and activator of transcription 5A)
- Stat5b (signal transducer and activator of transcription 5B)
- Syk (spleen associated tyrosine kinase)
- Tgfbr2 (transforming growth factor, beta receptor 2)
- Tnfsf9 (TNF superfamily member 9)
- Xcl1 (X-C motif chemokine ligand 1)
- Zap70 (zeta chain of T cell receptor associated protein kinase 70)
